Organism: Mus musculus (genes given as human orthologs)
Source: ChEA3, literature ChIP-seq library
Content: genes bound by the factor in one published ChIP-seq study

Putative targets (662):
PDIA5, GTF3C4, RAD18, RTTN, B3GALNT2, TAF8, RAB8B, CLCN7, EIF2S1, WRN, RPL7L1, PIGU, MITF, SNX17, SNAPC3, CEP164, MAX, HTRA2, DENND1A, ZKSCAN3, QTRT2, CLDN12, GIN1, CDC26, TPR,
JTB, GMPPA, RAB3C, KMT2B, NAA38, CHCHD4, EWSR1, KPNA3, TMOD3, CYB561A3, RAD1, RO60, PRPF19, SUPV3L1, PPP2R5B, PPCDC, NDUFB7, RNF121, UCKL1, MRPS22, FNTB, PEMT, GATB, WASF1, CMAS,
SAP130, CDK19, MFN2, PSMB3, ATP6V1F, ZFYVE28, USP48, GTSE1, GFUS, TPGS1, SLC35B2, TNFAIP1, CSNK2B, WBP2, SUGP2, PSMB1, RIC8B, SCRIB, NBR1, CTSB, PDE6D, POP1, RPL23A, ANAPC10, RPS3,
REXO2, CHCHD3, NR6A1, CCDC126, R3HDM1, FGFR1, AP2S1, SRSF1, ITPR1, GEMIN6, LSM10, PPRC1, BIRC6, RPL26, GSTZ1, SMPD3, PA2G4, THYN1, TUFM, GTF2H4, ME2, CLSPN, AMT, WRAP73, KAT2A,
RPS26, EXOC4, DHX33, WRNIP1, PCM1, ABCD4, OTUD4, ZFP91, ZBTB8A, NUP133, FGD6, CLK3, BTRC, ING3, RHBDD3, HP1BP3, SEC11C, BUB3, ZRANB3, RPS18, COMMD9, DYNC1I2, NDUFA3, CDK8, FBXW8,
ABCB8, BRD3, PLD3, COQ10A, BRCA1, ZFP41, CBLL1, CTNS, TMEM129, ARSK, ZNF276, BCL2L12, CSDE1, TCEA2, STOML2, TMEM115, VPS25, ACLY, DDX31, ATP6V1D, BICD2, SLC25A19, SHARPIN, TMED9, MCM3AP,
THOC6, HEXIM1, BCKDK, KRR1, ZMAT5, MED27, BRIX1, AUP1, ZFP28, AHCY, SPHK2, COMMD5, RNF185, ACP2, BANP, ZFYVE1, PANK3, TMEM11, H1-5, KIF3C, JRK, BANF1, DPF1, ATP5PO, TIMM10,
ZBTB7A, NR1D1, MDH1, SLC12A6, MAP2K6, SRSF2, EXOC8, MXI1, L3MBTL2, PCNP, FOXA3, SPECC1, CFL1, PNKD, POLQ, SESN1, SHMT2, GINS3, ORMDL3, KCTD5, IQGAP3, RAB1B, PPP1R7, PRCC, SF3A1,
MARS1, RPL18, CNTF, GTPBP2, TAF6, RBM38, VEZT, GABPA, RHBDD2, PPIP5K2, NOMO1, CIC, CANT1, DNM1, MTR, ZFP82, NAPB, IRF3, TMED5, H4C8, CCDC18, NECAP2, SLC9A1, CALCOCO1, NFKBIB,
YWHAG, PPP6C, RNMT, EIF4A3, CREBL2, LZTR1, RPL36, MIB2, TXNDC12, MRPL19, CPEB3, DDX49, SLC27A1, TLN1, CDCA8, SNAPIN, XPOT, COPE, JOSD2, CRYZL1, CREB3, ATP5MC1, ATP5MC2, TCOF1, PIGO,
GMPR2, TRAPPC3, AIMP1, ZCWPW1, CCPG1, BTF3L4, H2BC15, STK10, INPP5B, SUGP1, CLPP, BCS1L, PAPOLA, NDUFS6, ALKBH8, MRPL44, TARBP2, KIF5C, PASK, COG8, M6PR, PRPF8, PLEKHA1, HSD17B4, LMBRD2,
IFRD1, MMACHC, RNF44, DPYSL5, MEPCE, SSU72, AZI2, UBL3, ECD, RBM6, STK25, THAP2, SLC9D1, DFFA, SKP2, CPAP, GLG1, NUP54, NMT1, NME1, ARV1, CNTD1, UBLCP1, TRIP4, SPCS2,
THAP11, ATP5F1E, CHORDC1, PTDSS2, STX16, MRPL34, CPOX, ZCCHC7, SNX27, RABL3, TMEM43, PTPN23, PSMG1, SYT3, SETMAR, POMT1, NPL, HIRIP3, SUCLG1, UNK, CDC34, ZFYVE19, PPP1R12C, NDUFB2, TRUB1,
RIDA, ANKRA2, NDC1, PPP1R3C, CTF1, GSK3A, METTL8, CEP97, SLC35B4, CASTOR3P, YWHAE, WDTC1, FBXW11, DNAJB12, POLR1A, RPS27A, LMNB2, PGM2L1, STRN, NKIRAS1, MOCS1, ZNF112, FTO, H2AC15, TMTC3,
DNAJC18, TIMM22, COX7C, PDCD10, SERPINI1, DDX39A, PURG, ACAD8, POLDIP3, CBX1, STMN1, PRMT6, AAK1, IFT20, DAZAP1, PSENEN, MYNN, ARHGAP19, GPANK1, JARID2, CTU1, CDC25A, SHPK, RANGAP1, BACE1,
ERP44, CACYBP, KIF2C, TSSC4, PHF12, RAB30, DNAJC7, SGSM3, EIF2B4, NDRG3, MRPL54, WDR70, TACC3, ETFDH, H2AC11, ZW10, ESPL1, ATF4, PIK3R2, PHACTR4, TERF2, STX4, DYM, RBL2, DDX47,
NUDCD1, NEDD8, FEM1A, FSD1, HDHD5, NUP88, CEP170, DIS3, SNX3, RPS23, HAUS1, ITSN1, VTI1B, PHF23, DERL1, ENY2, DYNC1H1, DRG2, VPS50, UBE2D1, MED4, GTF2E1, ABHD8, MRPL32, CDK12,
PELI1, AAMP, RPL15, TUT1, H2BP2, GTF2I, PABPC1, ATP13A2, INPP5F, TAB1, PRIM1, UBQLN4, TOR2A, IMMT, GPR108, IFRD2, TOMM20, ZFR, DDX23, KIF13B, IRF2BP1, ATP5PF, SEC61A1, PPP1R12B, RPS20,
DPM2, ATG4C, AGAP1, INVS, U2AF1L4, BET1, NPRL2, TTBK2, RAB29, ST3GAL2, NUTF2, ARMC8, ZC3H11A, TMEM138, PDE4DIP, KATNAL1, KLHDC4, ZCCHC8, HSPA13, TRPC2, AP2M1, CDIPT, TTC13, TACO1, THRAP3,
SLC31A2, STRADB, HIGD2A, ARMC6, NDUFS7, MTMR6, RPP21, EIF4E, SLC9A8, COPS4, CHCHD6, CNIH4, TMEM59, MAF1, PANK4, DSTYK, EXO1, XRN1, ZNF235, MYL6B, RAB33B, PCBP2, CNOT8, RPS19BP1, DNMT1,
ACADVL, NCLN, FBF1, RBBP9, NSD3, H4C14, ZFHX2, FANCG, RAB1A, RDH14, DGAT1, MORF4L1, SH3BGRL2, H2BC11, MRPL50, GOT2, LETM1, TIMM13, CCT4, UCHL5, HEXIM2, KCTD17, DDX19A, TMEM74, WAPL,
CTDP1, CNOT4, ABCC5, CLDND1, NIP7, TLE4, TMED4, TOR1AIP1, PHB1, FCSK, FYTTD1, SRPRB, PLAA, ATPAF2, LCORL, NEK4, HIF1AN, CCDC90B, USPL1, TRIM41, XKR8, EIF2S2, PRKAB2, MRPS25, ZFP1,
CC2D1A, ABCE1, ZCCHC4, TRIM23, NDUFV1, RPIA, NLE1, CDK5, PRPF4, POMT2, NUP153, ARL10, SIRT2, KBTBD7, SMARCD1, TBPL1, PSMA2, HMBOX1, IPO13, SMUG1, RSBN1, UBAC1, USP5, RPS27L, CCT7,
TBX6, MAP3K10, GOSR1, CYB561D2, DDX46, TRAP1, RPLP2, VRK1, ZFC3H1, STAU1, ABLIM2, GPD1L, DNAJC17, ING1, PCGF6, CENPT, ADAM22, ADPRS, HCFC1R1, TMEM63B, UTP15, ERCC1, ABCF2, SMNDC1, PHF13,
CRTC2, FYCO1, COA3, VPS52, LAMTOR2, UBE2N, DYNC2LI1, SNRPA, NFXL1, COPS8, TFIP11, PSMD11, RDH13, RAD51, RNASEH2A, SDHAF3, AHDC1, ALG14, GPT2, PPME1, TBC1D7, SAMD12, MEN1, SERTAD3, DHX8,
WNK1, MRPS33, TIAL1, OPA1, MED24, SERBP1, ZSCAN22, RPS12, EIF3G, ELMOD3, GSPT1, KLHL28, SNX16, MAP2K5, SETD1A, CDCA3, REXO4, IFT88, TFB2M, TMEM147, NUDCD3, GAB1, ASXL1, TMEM102, CAPN15,
CHMP4B, ILK, FBXO46, RNF10, DNM1L, SFXN5, KSR1, PIGC, SDCCAG8, DAD1, THUMPD3, PEX26

Experiment (factor, PMID, method, cell type, species): THAP11 20581084 CHIPSEQ MESC MOUSE
